Organism: Mus musculus
Source: MSigDB 2026.2.Mm, GO biological process

Members (65):
Atf7ip, Atrx, Baz2a, Bend3, Bmi1, Cenpv, Ctcf, Daxx, Ddx4, Dicer1, Dnmt1, Dnmt3a, Dnmt3b, Dnmt3l, Dot1l, Ehmt1, Ehmt2, Ezh1, Ezh2, Fkbp6, G2e3, Gm52993, Hat1, Hdac1, Hells,
Kmt2a, Kmt2b, L3mbtl1, Mael, Mbd1, Mbd2, Mbd3, Mbd3l1, Morc1, Morc2a, Morc2b, Mov10l1, Mphosph8, Piwil1, Piwil2, Piwil4, Pphln1, Ppm1d, Resf1, Rif1, Setdb1, Sirt1, Sirt6, Smarca5, Smyd5,
Spin1, Spocd1, Suv39h1, Suv39h2, Suz12, Tasor, Tdrd1, Tdrd12, Tdrd5, Tdrd9, Tex15, Tnrc18, Trim28, Zfp512, Zfp512b

Gene list: GOBP_CONSTITUTIVE_HETEROCHROMATIN_FORMATION
constitutive heterochromatin formation
Exact source: GO:0140719
